# E2f1 (E2F transcription factor 1) (part 1 of 3)

Organism: Mus musculus
Source: TFLink, small- and large-scale evidence

Targets (10642):
Slfn3, Oxsr1, Setd1b, Cfl2, Prdx5, Pcolce, Hook2, Acsf3, Mapk11, Ndufb3, Sntb2, Tmed2, Preb, Hcn4, Map3k14, Csnk1g2, Plekhf2, Pepd, Gpr101, Baiap3, Rnf20, Dnajc14, Atosa, Zfp819, Unc5d,
Dhx38, Rpl18a, Ak3, Rere, Pcdh7, Peli2, Pbx1, Kif1b, Cttn, Slc12a9, Lekr1, Amer1, Snx24, Msh3, Kif18a, Polrmt, Mtch1, Dynll2, Lrrc75a, Spef1l, Wdr90, Adat1, Rapgef4, Rufy3, Greb1l,
Pkn3, Snip1, Faap100, Zfp212, Ift70a1, Apex2, Babam1, Tnfaip8l1, Klf16, Usp45, Racgap1, Btg1, Ndufa13, Zbtb42, Ubald2, Crls1, Nop14, Grm8, Slc39a1, Hps5, Loxl4, Uchl5, Fzd7, Adamts14, Mfap1b,
Ogg1, Xpc, Rex1bd, Cdadc1, Ints9, Ankrd40, Rtn1, Fnip2, Cenpt, Bin3, Ginm1, Enkd1, Siah2, Sri, Angel1, Vldlr, Morf4l1, H2ac15, Slc26a6, Xylt2, Dab2, Rhno1, Ptpn23, Ppp1r3f, Tmem178,
Slc3a2, Ntm, Tmem79, A730071L15Rik, Atm, Ly96, Gnai3, Mtnap1, Snrnp35, Kcnk5, Vash2, Cfdp1, Poln, Prx, Phf14, Adprs, Celf1, Tbc1d13, Jade2, Src, Bicd2, Tspyl3, Dnali1, Rc3h1, Tcp11l1,
Psmd4, Msc, Cep97, Ttk, Tns3, Sh3glb2, Ccdc92, Rps6kc1, Ncapg2, Gfra2, Foxa1, Saxo6, Armc2, Ddb1, Rab11fip4, Apobec3, Mab21l3, Uck1, Coa8, Mrpl1, Akt1, Atp6v1b2, Anapc4, Aacs, Primpol,
Ddx39b, Hspa9, Dctn3, Zmynd19, Cib1, Pola1, Pnn, Ocel1, Znhit3, Ncs1, Gstp2, Fibp, Gsta4, Casp7, Fpgt, Cmc4, Zdhhc4, Sdk2, Ndc80, Gm11168, Zfp11, Mpped1, Zbtb45, Grcc10, Tsga10,
Lig4, Pdcl, Nme4, Ssr4, Mfsd6l, Srsf3, Zfand2b, Gm10190, Arf5, Zfp386, Amigo3, Map3k20, Smarce1, Lrig1, Sema3c, Wtip, Mrpl10, Rnf167, Ubr7, Fbxl18, Kdm7a, Psmc6, Slc13a5, Steap2, Insyn1,
Tmem54, Tagln2, Leprot, Atp11c, Stard4, Slc20a1, Tmem141, Smarcd1, Ndufs2, Psen1, Ifnlr1, Spata7, Irf6, Lag3, Slc25a19, Map1b, Mef2c, Asb6, Tspyl2, Gli3, Homez, Zfp820, Sar1b, Taco1, Wdr77,
Gramd1b, Bloc1s6, Igfbp3, Psmc1, Ankrd46, Urm1, Ddhd1, Tor1a, Desi1, Mapk3, Snapc1, Gabpa, Dnajb1, Tnfaip8l3, Nifk, Abl2, Brk1, Fam234b, Gusb, Dnase1l1, Glt1d1, Syt7, Grb7, Derpc, Ctnna3,
Trip13, Hsf5, Mrs2, Socs5, Med29, Abca17, Immp1l, Dnaja3, Gm29394, Ost4, Ccno, Grsf1, Isoc2b, Myb, Zkscan6, Gzf1, Ggnbp1, Tmem115, Hhex, Tbc1d17, Hykk, Ptgfrn, Serhl, Nhlrc2, Exosc5,
Lias, Pign, Ubap1, Hspa8, Raet1e, Sarm1, Sox12, Filip1l, Gnaz, Ublcp1, Svbp, Plcl1, Clybl, Mmaa, Ccnq, Cast, Cdca8, Clec16a, Kntc1, Ercc5, Prxl2c, Mrpl35, Tmem62, Nalf2, Cxadr,
Alkbh2, Ddx43, Usf3, Thumpd3, Adsl, Slc30a6, Pex3, Smim8, Ppp4r4, Rbfox2, Nop2, Tmem109, Hilpda, Mex3d, Spopl, Ccz1, Enoph1, Stn1, Thumpd1, Amdhd1, Tbc1d1, Rara, Rusc2, Shank3, Zfp960,
Irak2, Tmem271rt, Rprd1b, Csnk2a1, Gtf3c6, Cyc1, Stam, Stx2, Ttc3, Smim14, Arl6, Sfi1, Nova1, Card19, Tirap, Eef1d, Snrpn, Acin1, Csrnp2, Gramd1a, 4930444P10Rik, Nell1, Thbs4, Rab4a, Phpt1,
Herc6, Mllt11, Yaf2, Pth1r, Mrpl50, Lrp5, Slc39a7, Dis3l2, Ccnd2, Zbtb21, Brpf1, Flcn, Tbc1d9b, Rbm7, Kat2b, Ift172, Pold1, Cep162, Actr3b, Insig1, Wipf2, Tmem39a, Cd2bp2, Vipr1, Alx3,
Atat1, Gsk3a, Hsph1, Knstrn, Ssbp3, Tnfsf12, Syngr2, Zfp146, Slc35a5, Akap1, Ddrgk1, Marchf3, Elmod3, Nsf, Serf1, Rwdd2b, Naa30, Fam72a, Uqcrb, Gm2a, Rgs16, Rps6ka2, Ddit4, Slc68a1, Ctsf,
Eogt, Ybx2, Rbpms2, Lman1, Ttyh1, St3gal5, 2510039O18Rik, Dcun1d3, Dock3, Supv3l1, Jtb, Gpr19, Traip, Mtpap, Apbb2, Gnpda1, Zc3hav1, Arpp19, Retsat, Cyp1b1, Snx6, Ca7, Zfp111, Fam227b, H2bc4,
Ctdsp2, Slx9, Trim46, Raf1, Epha1, Fmnl3, Ubtd2, Anp32e, Atp1a3, Shc3, AU015836, Amotl2, Rab6b, Mims1, Eea1, Nrarp, Sf3b2, Fchsd2, Dact3, Whrn, Rfx3, Pcnp, Cyb5rl, Thap7, Zfp81,
Smad3, Tmem175, Dars2, Smim19, Commd8, Lurap1l, Ubxn6, Prmt6, Srsf2, Jph1, Appl1, Prkca, Atg2a, Pfn4, Irak3, Trpm8, Vps45, Cox14, Pik3cg, Khdc4, Sprtn, Hs6st3, Mmp15, Fggy, Fam120c,
Sirt3, Stmn2, Klf3, Epha8, Paox, Glyr1, Ercc6, Pole2, Zfp952, Vps26c, Stk4, Vps37c, Camta2, Blm, Slc6a7, Pi4k2a, Ncaph2, Oas1c, Ubl5, Sp9, Npcd, Unk, Elovl6, Pms2, Mettl23,
Tpm3, Trappc12, Elof1, Ric1, Copa, Rrp36, Apela, Morn1, Mtdh, Scoc, Opa1, Actr2, Lrwd1, Klhdc3, Iws1, Zcchc24, Ttc16, Nkapl, Cap1, Ago1, Psmb6, Ncbp2as2, Rbm25, Hnrnpab, Pigt,
Nt5m, Arfgef1, Slc9a8, Gpr153, Spsb1, Bcl7c, Cep112, Kat8, Tatdn3, Trmt2a, Rbm45, Helb, Supt7l, Med16, Fam53c, 4933406P04Rik, Mlh1, Pcgf5, Smarcal1, Bmpr1a, Gxylt2, Ube2j2, Mob1a, Tmem87b, Zc3h18,
Grik3, Rab40b, Mmp17, Tmem123, Wdr25, Tmem50a, Snapc2, Fam222a, Rbak, Rell1, Fli1, Mthfd2, Usp14, Rps3, Nob1, Hsd17b12, Med24, Xntrpc, Inpp5d, Fbxw4, Rnf38, Prepl, Gchfr, Ppp2r2c, Dhx35,
Zfp423, Fscn1, Ybx1, Cxcl13, Man2b1, Arl14ep, Shld2, Mid1, Dtx3, Pdia5, Pdpk1, Lipg, Tmem203, Ccdc170, Tmem126a, Ankrd12, Borcs6, Tmem161a, Ankrd34b, Ccdc90b, Galnt11, Bola3, Clta, Tmem131, Wdtc1,
Zfp558, Zfp574, Ntrk1, Rab11b, Socs3, 4933427D06Rik, Tesk2, Usp32, Catsper2, Reln, Ciao2a, Pals2, Mroh5, H2ac4, 3110070M22Rik, Xrcc5, Kifc1, Tmem200c, Rabggtb, Ngrn, Ccnd3, Tent2, Pcnx3, Znrf2, Tnfaip2,
Znhit6, Tmie, Atxn1l, Brip1, Rab35, Fam199x, Umps, Tmem132c, Sult3a2, Serp1, 2310034G01Rik, Lcmt2, Itga5, Rpl27a, Extl2, Meaf6, Shroom1, Cpne7, Tmem161b, Btrc, Ccdc116, Mpv17l, Gatd3a, Chrna9, Ddx46,
Kcmf1, Med20, Tspyl4, Fitm2, Trap1, Lats2, Zbtb20, C1qbp, Mbd5, Irx5, Ndufaf7, Rnd2, Wdr45b, Ptpn11, Npdc1, Gtf3c1, Mpc2, Cyp4f17, Kdelr2, Endov, Acot7, Rpl41, Wiz, Mettl5, Cdan1,
Cd8b1, Bub1, Dtl, Chsy3, Suox, Med27, Rnf113a1, Uck2, Mlycd, Csnk2b, Prelid1, Vezt, Avpi1, Rpap2, Pfkp, Rab3gap1, Qtrt2, Zfp1008, Odad3, Deup1, Rnf14, Golga1, Ribc1, Cfap74, Zbtb7a,
Ypel1, Pofut1, Mafa, Mfap3, Pgm2l1, Srsf5, Pbx2, Ap1s1, Rin2, Nmbr, Fam221a, Sars2, Gadd45b, Bclaf1, Zfp169, Ccdc32, Slc45a4, Ckap4, Igkv17-121, Trappc13, Bcl7b, Eif4a3, Hibadh, Mtif3, Ercc1,
Tnfaip1, Incenp, N4bp3, Calcoco1, Fnip1, Eps15l1, Mpp3, Srf, Fign, Bbip1, Smad1, Tprn, Sp2, Tmem120b, Samhd1, Hycc1, Prr5, Thumpd2, Fahd1, Syndig1l, Mycl, Fam78b, Prkar1a, Nup50, Necab1,
Fam220a, Sort1, Ranbp6, Cfap77, Cabp1, Ttc12, Ap3s1, Chmp7, Rasgef1c, Katnal1, Rai1, Snf8, Abcc5, Zmat5, Dpp7, Tpgs2, Actr10, Llph, Slc60a1, Stk25, Cdk6, Naa16, Zfp935, Kmt2a, Zc3h13,
Drap1, Coq8b, Atp5pd, Prodh, Slc1a6, Abcb4, Rsrp1, Mrpl18, Prrc2b, Enc1, Ccdc3, Myo1d, Mcm6, Oprd1, Rad54b, Bsn, Ttll4, Mreg, Eefsec, Tada3, Rhod, Hrk, Nsdhl, Gm43720, Psmb9,
Hif1an, Triobp, Epas1, Sqor, Slc16a10, Thap2, Lrrc56, Usp18, Sbno1, Ppig, Banp, Gabbr2, Shprh, Hadha, Litaf, Naf1, Noct, Efcab12, Gnl2, Ppp2r2d, Nav2, Brat1, Cul2, Carm1, Jup,
Plekho2, Cilk1, Dnajc11, Zfyve1, Ppp1r21, Dhrs13, Fhip2a, Mnmip1, Acer3, Pa2g4, Vrk1, Atp5mj, Xndc1, Dalrd3, Spc25, Zbtb2, Phf12, Abcd1, Taf1b, Mllt6, Cisd1, Atf4, Hax1, Lmf1, Lhfpl4,
Diaph3, Pdzd11, Zfp64, Park7, Cept1, Ids, Sec24a, Vps52, Adrb1, Gltp, Lmln, Dhx58, Cd59b, Map2k7, Zfp523, Draxin, Pak1ip1, Cnnm1, Nudt22, Acox3, Trappc14, Fbn2, Ik, Exoc6b, Ccni,
Cpne2, Sphk2, Adgrb3, Bcl7a, Slf1, Vps13c, Phf7, Sap30bp, Pip4p2, Slc7a7, Hsdl1, Gtf3c5, Lztfl1, Coq6, Smpdl3b, Phf10, Mterf3, Ttll3, Erc2, Sgsm2, Cpsf1, Exo1, Setbp1, B4galt3, Mboat7,
Abracl, Fcho1, M6pr, Ift27, Kcnd3, Iqgap3, Cdr2, Mamdc4, Bahcc1, Hpdl, Txndc17, Yipf6, Nbeal1, Slc2a6, Usp25, Scamp5, Anapc1, Hand2, Zranb1, Nkd1, Cdk5rap1, Cs, Tmem179b, Fyco1, Sap30,
Tyms, Dr1, Sdhaf2, Cpd, Psd3, Ttyh3, Abcf1, Chmp1a, Gpd2, Vamp8, Psmd6, Tlk2, Wwc2, Trim68, Fbxo5, Cdon, Vasp, 4930447C04Rik, Glce, U2af2, Tpx2, Rab5if, Tk2, Ctr9, Mtco2,
Usp1, Zfp318, H2ac6, Ctu1, Prr23a3, Lyplal1, Uap1, Ccdc167, Ndufc2, Fmr1nb, Gpr146, Ctdsp1, Cript, Ppm1m, Zdhhc6, Rab36, Armc6, Sdad1, Ado, Kmt5b, Crybg2, Pdcd10, Slc25a33, Ppm1j, Flvcr1,
Ftl1, Syne3, Setd2, Prex1, Kctd17, H1f5, Ccdc78, Prkaca, Pcyt1a, Fbxo11, Cbfa2t2, Shisal1, Degs1, Naif1, Nasp, Adamts4, Ctdspl, Vps4b, Eef1akmt3, Ppp3ca, Them6, Osbpl6, Agrp, Psmb2, Stim1,
Ptgr2, Dut, Ap4e1, Rbm6, Ctdp1, Adh5, Zfp1, Fbxl15, Tlr6, E2f7, Usp24, Mrps12, Chpf2, Atp2c1, Dsp, Tmem220, Rhbdl1, Tango6, Srp9, 3300002I08Rik, Aste1, Maf1, Eme1, Adamts8, Stox1,
Shmt2, 4930503L19Rik, Reep5, Tcea2, Slc39a13, Mob3c, Serf2, Kat6b, Scml4, L3mbtl3, Grwd1, Cplane2, Foxk2, Sptb, Fam135a, Lrrc59, Brd4, Rras2, Pde4d, Bccip, Serinc3, Sult6b1, Twsg1, Cfap210, Luc7l2,
Matcap1, Otub2, Npepps, Cracr2b, Nsun6, Zfp385a, Sgpp1, Ndufb10, Fdps, Polr1f, Il6st, Mpzl1, Rnf13, Zfp184, Slc4a1ap, Edem2, Zscan26, Trpm4, Usp13, Cyb5b, Gclm, Stx12, Rp2, Eef2, Rims4,
Vars2, Bcap31, Dexi, Lrrc51, Ece2, Purb, Fank1, Kcnj6, Efcc1, Pip4p1, Cnr1, Sobp, Mcf2l, Eloa, Nmt1, Crebrf, Tmem60, Entpd1, Prdm4, Becn1, Wnt4, Cyb5r3, BC024139, Sun1, Cgas,
Gabra5, Rfxap, Dtnb, Frg2f1, Tenm4, Cyp39a1, Gm21992, Brms1l, Ak2, Stk16, Rpl13, Ccny, Tdrkh, Map6d1, Kantr, Smim7, Zcchc14, Lhx1, Gm20390, Srsf7, Zdhhc18, Tmem25, Cln8, Slx4, Apbb1ip,
Zfp667, Pigw, Xrcc1, Irgm1, Hecw2, Riok3, Anxa11, Dmd, Leng8, Mettl2, Prox1, Tprkb, Dap3, Hnrnpu, Rsrc2, Fhip1b, C2cd3, Itpkb, Nudt7, Map4k5, Tet2, Foxf1, Man2a2, Eif2a, Zfp316,
Zscan22, Cdc50b, Alkbh4, Nono, Col4a2, Efr3b, Zc3hc1, Rpp30, Tlcd3a, Snx8, Cep192, Pes1, Ddb2, Rps27l, Gnb1l, Gna12, Mios, Cd40, Haus5, Atad3a, Rbbp7, Taf3, Herpud2, Smim12, Arl15,
Tigd5, Ei24, Kcnn2, Ubfd1, Mrpl43, Coq5, Zfp619, Zfyve21, Spdye4b, Eif4g2, Chchd6, Zfp407, Igf2bp3, Pex11b, Siral2, Shld1, P4hb, Tfdp1, Sgsm3, Osbpl11, Celsr2, Tmem108, Tec, Alkbh3, Zik1,
Rev1, Creb3l4, Abhd17c, Vcan, Rpia, Slc26a2, Arf3, Ttc4, Uqcrfs1, Vangl2, Trim35, Crbn, Map10, Emc8, Eif4a1, Pmvk, Dlg3, Dctn1, Ccdc85c, Map3k9, Unc45a, Mtpn, Bmp2k, Enpp4, Gfra4,
Fkbp11, Spr, Cstb, Zcchc2, Lypla2, Parp2, Catip, Rapgef1, Clpp, Cep250, Aimp2, Mapre1, Barx1, H2ac8, Arid2, Scand1, Ints1, Slc4a2, Chm, 2210016L21Rik, Ccr2, Zdhhc9, Pals1, Zdhhc2, Zdhhc3,
Xk, Cpt2, Dpm1, Nlk, Specc1l, Ppp1r15b, Ilf3, Larp1b, Nfu1, Mpdu1, Cyb5d2, Prc1, Slc30a10, Tceal7, Trappc2l, Ddx50, Smndc1, Haus4, Rcbtb2, Pradc1, Vps26a, Tnfrsf11a, Acaa1a, Smg5, Otulinl,
Jmjd6, Agpat2, Lin9, Cobl, Vmn1r229, Dync2i1, Kif2a, Mydgf, Zscan21, Slc5a6, Il23a, Timmdc1, Kif15, Atp6v1d, Ccne2, Ccne1, Grb10, Nmnat2, Tesk1, Eif2b1, Fos, Ipp, Tmem127, Efna4, Tsnaxip1,
Rpp40, Pop1, Fyttd1, Mcam, Zfp846, Gm28051, Yjefn3, Abcc10, Rbm47, Nr1d1, A2m, Rhobtb2, Smpd3, Ino80e, Armc7, Pou6f1, Chchd2, Slc46a1, Jhy, Or4f54, Cluh, Dlx2, Dhx9, Klhl22, Dpcd,
Shisa6, Bub3, Snw1, Sp4, Tmem38b, Rpl15, Clmn, Zfp512, Mlf2, Syngr1, Xrn2, Dmac2, Guk1, Slc24a2, Cinp, Lpin3, Etaa1, Mcm3, Bag1, Gm10762, Kif20a, Amhr2, Phf13, Gm14325, Pot1a,
Lgi2, Cacng3, Ube2v1, Gpn3, Taok2, Cisd3, Ndst3, Bicd1, Tubgcp6, Agpat3, Tusc2, Afg2a, Nucleolin, Gngt2, Spag1, Epha2, Lta4h, Rnf34, Abcd3, Acat2, Tmem33, Cryl1, Mrpl40, Npc2, Dscc1,
Zfyve16, Icmt, Zfp518a, Eif1ad, Pdia3, Rpap3, Ehd4, Ypel5, Dlgap3, Rpa1, Col15a1, Srpk2, Shox2, Ikzf2, Fus, Creb1, Kif20b, Lactb2, Dda1, Ggh, P4ha2, Gins1, Mrps7, Nppc, Mrpl14,
Tent5a, Tmf1, Msh6, Aplp2, Heatr9, Smarcb1, Ppp1r13l, Tcerg1l, Inhbb, Hlcs, Mt2, Cspp1, Kif21b, Nme2, Ankrd13c, Pfdn5, Colgalt1, Tor1aip1, F11r, Cc2d1a, Slc41a2, Mrnip, Rab4b, Elp3, Atp11a,
Zbtb1, Mrps17, Ccdc174, Slc1a1, Dld, Abtb1, Armh3, Arpc3, Tubb3, Cadm4, Akap12, Atoh7, Speg, Zfp46, Zfp598, Ndufaf1, Nrsn1, Sema4c, Dph5, Lsm14b, Ccar1, Stag3, Eif2b2, Dtx4, Rad51d,
Dst, Rpl17, Kdm1a, Xab2, Mrps22, Adm2, Snx19, Ninj1, Ehmt1, Gm9776, Pde1a, Maskbp3, Sncaip, Gng12, Atp9a, Elf1, Hypk, Rbm26, Scyl2, Ppp1r12a, Uri1, Mtif2, Kremen1, Adamtsl1, Mitf,
Aspm, Ano10, Zfp750, Klhdc1, Casc3, Pus10, Yy1, Osbpl9, Lmbrd2, Dnmt1, Cmpk1, Slc35h1, Dnah1, Npnt, Rbp4, Fxr2, Kif2c, Pon2, Cdc20, Eif2b5, Cdkn2c, Zfp369, Dhx34, Apool, Eif5b,
Mmadhc, Ankdd1b, Rpp38, Cebpd, Arhgap22, Gtpbp8, Rin3, Myg1, Ndufb11, Gm19426, Prkaa2, Zfp961, Nr1h3, Ntn3, Rdh13, Taf10, Tgds, Snu13, Ap5m1, Guf1, Polr2h, Sertad2, Aifm1, Glrx5, Atf2,
Smc1a, Adamts2, Prok2, Pcmt1, Ccdc126, Tpm4, Pcsk6, Pcsk9, Serinc4, Bcl10, Cyp2c50, Tgfbrap1, Cfap97, Taf8, Cd68, Ccdc186, Lbhd1, Fastk, Scp2, Gatd1, Metap2, Tor1aip2, Rasa4, Mrpl47, Slc43a2,
Fam76b, Rps15, Trmt9b, Rfx7, Slc39a3, Casp4, Stard8, Mrpl33, Rab33a, Sppl2b, Rpl23, Kctd13, Cdk10, Yeats2, Serinc5, Thsd4, Rbbp6, Slco4c1, Yars2, Nrg2, Inpp4b, Lrrc32, Echdc1, Ttc9, Ypel3,
Slc37a2, Elmod1, Nsun4, Isoc1, Emilin3, Gale, Tmem132d, Ppt1, Fbxo28, Dusp5, Cdc42ep2, Usp37, Map3k4, Col9a3, Tfap2c, Zbtb38, Clpx, Cep72, Wdr33, Selenof, Mycbp, Son, Lrp6, Mrps27, Lamp1,
Cops2, Usp36, Trmt44, Camk2g, Psenen, Dnajc10, Zfp560, Ilkap, Ror2, Kpna2, Anapc2, Crem, Cyp4f13, Rpain, Pgls, Psmg2, Me3, Hsd17b8, Ereg, Ap2b1, Xkr5, Plcd1, Rab6a, Ttyh2, Adcy2,
Ephx4, Cacna1h, Lyrm4, Niban2, Mbnl3, Slc6a8, Flnc, Mrpl13, Myc, Tnfrsf21, Psmb3, Sfrp2, Rpp25, Rpl35, Smyd2, Mapkapk2, Rcan3, Tmem39b, Smurf2, Snurf, Zer1, Rbm17, Fdxacb1, Ptx3, Mcoln1,
Jpt2, Eid2, Ccdc62, Gtf2b, Slc50a1, Slc6a17, Ncf2, Nln, Tysnd1, Rpl35a, Clspn, Dnmt3b, Rad17, Plin3, G6pdx, Zfp248, Gprin1, Rnf135, Prpf40a, Tulp4, Tmem65, Nupr2, Btaf1, Gm28044, Arhgap12,
Cnst, Ciapin1, Map1a, Elp6, Orc5, Hmgn2, Gm49486, Acyp1, Tut4, R3hdm1, Magohb, Mettl17, Cdk2ap1, Pdcd6ip, Fam98a, Rpl19, Tubb2a, Hmcn1, Slc9d1, Rab3gap2, Vta1, Slfn4, Ccnl2, Mzf1, Med18,
Qtgal, Cutc, Chil4, Frs2, Pard6b, Tmem38a, Nr3c2, Galnt10, Vps54, Rnf24, Spry1, Rack1, Marchf9, Asrgl1, Ube2v2, Garnl3, Sec22a, Uros, Arrb1, Wdr81, Lmbr1, Fndc1, A930033H14Rik, Atf1, Zfp563,
Cebpa, Upp2, Ehd2, Grn, Ficd, Cacybp, Slc38a6, Exosc7, Nadk, Tbce, Dph1, Rrbp1, Rbm15, Tmem128, Styxl1, Numbl, Usp15, Phlpp1, Adnp, Peli1, Zbtb4, Emc1, Pop4, Rap2a, Icam4,
H2bc1, Sdccag8, Usp34, Srrd, Ksr2, Fam120b, Ttc19, Ppia, Rab29, Vmn1r75, Usp27x, Rufy1, Ss18, Nme7, Alkbh5, Eif2s2, Mcf2, Axin2, Fanci, Zdhhc21, Ran, Gan, Zfp282, Atl1, Marchf6,
Ppm1l, Jagn1, Nsl1, Ap3m1, Thap4, Rchy1, Cflar, Vmn1r4, Iqank1, Cetn2, Kcnt1, Ralgds, Rasal2, Zhx2, Spg7, Skp2, Usp5, Plcg2, Arl8a, Cachd1, Ndufaf6, Tmem147, Scarb2, Pggt1b, Hmgcl,
Pla2g12a, Cul7, Pld5, Dok1, Dnajc2, Sipa1l1, Pnpla3, Ebpl, Ogfrl1, Fam53b, Pld2, Fth1, Teddm2, Pgm2, Ptpa, Nod2, Atp6ap2, Otud5, Prkci, Smoc1, Ccnyl1, Acad11, Smagp, Slc35f6, Mrps6,
Tm2d1, Arpc2, Tent4a, Vipas39, Atp5po, Dapk1, Slc16a6, Cdc25a, Swsap1, Nudt6, Slc2a3, E130208F15Rik, Hjurp, Gtf2i, Irf8, Syt9, Dip2b, Hnrnpll, Map4k2, Phb2, Tas2r4, Pacrgl, Nf2, Rps2, Isca2,
Grk3, Rpusd3, Ganc, Mif4gd, Wdr4, Tmem260, Fars2, Rpl26, Ier2, Aqp5, Ppil2, Pigq, Ogfod1, Cnnm4, Rbm3, Aunip, Ctsa, Tmbim6, Sh3bgrl2, Armcx5, Onecut2, Mettl8, Strada, Cwc15, Rab23,
Rusc1, Hsd17b7, Ascl4, Ppargc1b, Pik3r4, Clk4, Marchf2, Snapc5, H2aj, Fads2, Gys1, Mindy3, Cux2, Pilrb1, Fra10ac1, Pacsin2, Cdca2, Pir, Bnc1, Gtf3a, Rtn4r, Cnih1, Zfp518b, Gm6899, Efhd2,
Nup210, Mindy1, Six5, H1f4, Slc4a3, Slc60a2b, Sgf29, Srfbp1, Rpl4, Thap3, Mid1ip1, Pgbd5, Suco, Atp6v0b, Ppih, Pnpla8, Kif23, Spns1, Hemk1, Uaca, Tcim, Bard1, Ccdc181, Spty2d1, Marcksl1,
Zfp142, Drg2, Fem1c, Ltbp1, Ubxn7, Siae, Kcnip1, Ewsr1, Pmm1, Eid1, Sugt1, Gdpd5, Whamm, Ptk7, Dazap2, Pafah1b3, Paxbp1, Elfn1, Polr2d, Ntrk3, Rnf216, Pomk, Ccdc74a, Lin54, Plekho1,
Ermp1, Tasor, Itpripl1, Wdr36, Wdr37, Arhgap19, Btbd7, Atf3, Tob2, Mgat4a, Trp73, Noa1, Ankhd1, Cul3, Kidins220, Creg1, Pde8b, Dnm1, Ccdc66, Scube2, Slc25a29, Ampd3, Ciz1, Orc2, Naaa,
Nudt5, Bclaf3, Rpp14, 1810024B03Rik, Mrpl39, Tgfbr1, Col3a1, Ptcd3, Klhdc9, S100pbp, Tspan9, Cdkl4, Xpo4, Msh4, Timeless, Sdhb, Mmp2, Hint2, Snap47, Atp11b, 4930550C14Rik, Suv39h2, Abcb1b, Gabrg3, Abhd11,
Tnfrsf12a, Wfdc3, Bud13, Ppp1r35, Kif22, Dhx37, Scg5, N4bp2l2, Zdbf2, Myo9b, Insr, Vpreb1a, Thoc7, Cfap119, Klhl26, Elmod2, Plagl2, Dip2a, Jph3, Elovl5, Ccdc40, Skic2, Elf3, Zfp507, Coq2,
Nhej1, Homer3, Sgsh, Oga, Pkdcc, Patl1, Pnrc2, Syngap1, Akain1, Pfdn6, Wnt9b, Srp68, Pcbd2, Jazf1, Ankrd28, Chpf, Wasf2, Pogk, Zbed6, Llgl2, Top1, Pnrc1, Ncapg, Gm20517, Dctn5,
Polr2l, Zcchc7, Trpc4ap, Golgb1, Slc35e3, Cacnb1, Ston2, Tex30, Irf4, Prr14l, Sec61a2, Pdgfc, Ddost, Apeh, Arhgap33, Man1b1, Ift80, Mesd, Ppa2, Xpa, Fbxo31, Fxr1, Asap2, Sltm, Ivns1abp,
Txnl4b, Btbd19, Nbea, Top1mt, Rest, Hist1h2ap, Stag2, Cacul1, Nrf1, Hey2, Col5a1, Exoc6, Pitpnm3, Setx, Nrip1, Rps9, Ddx31, Pianp, Pald1, Mdga1, Pkp2, Paqr9, Rps20, Btbd1, Spc24,
Glis2, Osbpl8, Eftud2, Ccng2, Dmbx1, Pagr1a, Slc9a5, Mcat, Cyth1, Mtcl2, Kyat1, Mvb12a, Mepce, Ppp1r15a, Odad1, B3gat3, Pex14, Slc68a2, Ufm1, Vopp1, Col12a1, Dclre1b, Tead2, Irx2, Gng13,
Six4, Polr3c, Bltp3b, Slc30a3, Ncdn, Tshz3, Wnk4, Sowahb, Zfp414, Slc4a7, Syt2, Pdzrn3, Notum, Tent5c, Aagab, Cldn9, Pou5f1, Ccdc148, Lman2, Zfp664, Mtmr3, Elapor2, Sec16a, Lrrfip1, Fcsk,
Gm26620, Ptcd1, Gfod2, Mettl6, Cpt1c, Vrk3, Dlc1, Cldn12, Camkv, Ptbp1, Apaf1, Cebpg, Styx, Ccnh, Gemin7, C2cd5, Rtraf, Rassf8, Negr1, Fbxo45, Cdiptos, Rtcb, Obi1, Man1a2, Sypl1,
Aif1l, Fancb, Zic3, Fam76a, Plekhm3, Tfpi, Anp32b, 6430548M08Rik, Slc37a3, Ywhah, LTO1, Zfp493, Adprm, Ddx6, Urgcp, Txn2, Celf4, Zeb2, Dock11, Gpr75, Irf2bpl, Rad9a, Rigi, Rps14, Tars1,
Rhbdl3, Morf4l2, Acot13, Mrpl2, Cct4, Relch, Lypla1, Lrrn1, Acad12, Etnk1, Klhl21, Zfhx3, Dhdh, Cdkn2d, Tnip2, Lrrc4b, St6galnac6, Cox7a2, Mdm2, Med13, Tmpo, Scrt1, Cdk5r2, Cend1, Sec23ip,
Fam78a, Rps19, Napb, Crybg1, Mcidas, Mbnl1, Nup37, Tbl1xr1, Necap1, Pbdc1, Nek6, Micu2, Xpo7, Lrrc73, Wdr1, Ring1, Dnajb4, Cstf2, Ptprs, Fbxo46, Apbb3, Parp6, Cbr1, Pikfyve, Eif3a,
Prss42, Snx1, Prkcd, Fubp1, Fbxw5, Actb, Polr2c, Polr3a, Rps6, Usp29, Tbca, Ckap2, Pcgf1, Slc25a48, Mbd4, Nalf1, Ctdspl2, Lrrc42, Atg101, Zfp217, P3h1, Psmg1, Mfge8, Alg5, Cotl1,
Slc9a6, Ercc3, Ndufaf3, Itga1, Gm5447, Eif3d, Slc15a4, Bag5, Ifnar1, Simc1, Upf2, Igsf9b, Gapvd1, Zfp444, Fgd4, Cnn3, Nrg3, Hpf1, Ptdss1, Doc2a, Wdr43, Slc25a22, Cdk2, Ccdc117, Flrt3,
Baz1a, Ly6h, Dnal4, Tmem42, Twf2, Syt16, Mpp1, Trmu, Met, Rnf227, Lrrc8c, Pde4b, Tasor2, Izumo4, Kctd18, Mcm7, Letm2, Tigd3, Trmt11, Homer2, Itprip, Zfp39, Baiap2l2, Gm3667, Ppat,
Nbdy, Mink1, St7l, Prmt5, Pcnx4, Enpp5, Fam241b, Relt, Ina, Ddias, Ms4a2, Six2, Nqo1, Hspg2, Dlk2, Rragd, Pdpr, Wdr24, Nemp2, Phox2a, Strn3, Rsph3b, Rbm10, Tmed10, Ogdhl,
Ephx3, Maco1, Tas1r1, Btf3, Ehd1, Igf2bp1, Tmem63b, Trim14, Mtbp, Cbll1, Clu, Pla2g6, Sppl3, Pde10a, Abhd14b, Sec22b, Gemin6, Scx, Atg5, Zfp512b, Clock, Fbxl2, Rpl9, Plcl2, Dgki,
Hrh1, Stac3, F8, Adi1, Rbbp8, Eif5a2, Arrb2, Fam131a, Slc9a2, Gtf2f1, Braf, Gprasp1, Gsr, Abhd13, Nrm, Tmem185b, Cdyl, Tsr3, Sowahc, Slc25a12, Rptor, Igdcc4, Nr6a1, Utp25, Casp8,
St3gal2, Cwc27, Znhit1, Cad, Pdp1, Pla2g4a, Arhgap35, Miga1, Chac1, Kcnq1, Tmem106b, Gyg1, Utp23, Tada2b, Rbms1, Mutyh, Fam81a, Naprt, Psd4, Efemp2, Wdr17, Zfp949, Lsamp, Sorbs2, Nck1,
Morn2, Retreg3, Coasy, Apcdd1, Atp23, Ifit2, Arhgap40, Nab2, Gak, Dse, Gm28047, Fbl, Knl1, Susd4, Raver2, Rnf146, Ppp1r18, Slc33a1, Zfp457, Mix23, Foxm1, Amph, Pcdh9, Nup88, Cntln,
Arsk, Trub1, Il1b, Tnks, Slc7a5, Eml1, Ghitm, Lrrc27, Msh2, Nkx1-1, Ccnjl, Atf6b, Alas1, Mrps9, Nol12, Lrrc3, Senp2, Ptk2, Nop56, Cops7b, Podxl2, Ppp2r1b, Golph3, Ganab, Snupn,
Samd5, Rab8b, Brme1, Ube2l3, Catsperz, Irf9, Prdm5, Arhgap23, Impact, Terf1, Specc1, Zfp213, Prkaa1, Igf2bp2, Ascc3, Nudcd3, Lyrm7, Matr3, Mitd1, Hpca, Ctps1, Hars1, Pik3cd, Pcdhga1, Fam20b,
Lars1, Psmd13, Rpl12, Rfesd, Dzip1l, Zfp972, Hfm1, Runx3, Bcl2a1a, Aspscr1, Mtx1, Nrp1, Efnb2, Hnrnpd, Inhba, Bysl, Faim, Orc6, Pfkfb4, Pgap1, Gpatch2, Ckap2l, Nop53, Fbxl6, Ash1l,
Sec61g, Gm44503, Wdr7, Reep6, Msrb1, Ddit3, Tspan31, Samm50, Or2y14, Dcaf12, Rhbdf1, Scfd2, Slc25a30, Plag1, Gfm2, Pias1, Ctdnep1, Rnft2, Ntng2, Plekhg1, Plekhh2, Fzd4, Ppp4r2, Smok2b, Snapin,
Calu, Rab5a, Stac, Hcn1, Dbr1, Hmbox1, Siah1b, Ugcg, Stxbp3, Inca1, L1td1, Tnrc6b, Chrd, Gpatch3, Lbr, Ccnt2, Zfp516, Cfap69, Adra1b, Camta1, Tspan5, Rbm8a, Erbb2, Cfap144, Dennd10,
Coro1c, Dus3l, Cog2, Pla2g15, Limk1, Yes1, Alg6, Elac2, Mrpl9, Zfp106, Zfp942, Rif1, Ubb, Ube2e3, Mapk14, Trnau1ap, Rhog, Anks1b, Zmiz1, Pop5, Naglu, Maged1, Ash2l, Glb1l2, Chd1,
Usp4, Dok4, 2310061I04Rik, Trmt10b, Add1, Dock5, Pigv, Ercc6l2, Liph, Zc2hc1a, Slc35f2, Cdc42bpg, A130057D12Rik, Ppcdc, Ppfibp2, 2310057M21Rik, Ears2, Mettl28, Kif16b, Nubp1, Ggps1, Tspan3, Pelo, Mrpl48, Neurl4,
Fcho2, Trim17, Zfp235, Chrna7, Nol8, Bicc1, Opn3, Nol10, Cdc45, Large1, Syap1, Ndufs3, Glul, Cog6, Id1, Atad2, Eif2b4, Resf1, Igfbp7, Ypel2, Dyrk1a, Id4, Gm14401, Dpagt1, Psma8,
Ttc39a, Dsn1, Chmp2a, Pmaip1, Abcb6, Phf1, Mettl14, Cited1, Rnaseh2c, Pdia6, Ckap5, Cyba, Mccc1, Rita1, Zfp511, Scap, Rfc5, Sptlc2, Unc13d, Nog, Mrto4, Cdo1, Fundc1, Noazfp, Igfals,
Vkorc1, Exoc8, 4933427D14Rik, Ahcyl2, Pou4f1, Mob1b, Tinf2, Nr4a2, Lsm2, A930004D18Rik, Itgav, Nbn, Tanc1, Grk4, Eya4, Htr6, Cacng2, Aldh4a1, Nr0b1, Msmo1, Slc35b4, Pex5l, Uqcrh, Wdr5b, Stil,
Iqgap2, Cdc14b, Efna2, Tgoln1, Hspd1, Tsn, Glmn, Rbm34, Fastkd1, Sh3gl3, Cfap45, AU041133, Rnf187, Hcfc2, Rasd2, Arhgef39, Cox5a, Kctd6, Gm6034, Hoxd8, Sh3bp5, Wdr31, Crtap, Slc25a32, Ptpn1,
Pard6a, Dnai7, Wdr91, Ddx4, Zfp592, Atf7ip2, Slc22a15, Sema3f, Bag2, Ctnna1, Rbm15b, Mrps34, Fam117a, Cited2, H2bc12, Rab26, Gtse1, Mrpl4, Dcaf7, Hagh, Nploc4, Pacc1, Zgpat, Galk1, Hdgfl3,
Slc25a27, Tcfl5, Kif18b, Mcm2, Gipc1, Slc25a26, Rac1, Arhgap20, Zwilch, Rad9b, Ptbp2, Phlda1, Lefty1, Gsk3b, Cnksr3, Wnt7a, Actn2, Tdh, Serac1, Klhl42, Borcs8, Mmp14, Fam149b, Atoh1, Mpdz,
Snx10, Ndor1, Alg1, Ubr2, Slc25a36, Oxct1, Tk1, Ap5s1, Cip2a, Cops5, Stard7, Rab3d, Ndufa9, Cstf3, Lzts2, Coq10b, Vwa5a, Hspe1, Slc6a21, Zfp945, Zfp950, Map3k3, Scn5a, Itga8, Ccdc86,
Prmt9, Snx17, Nfix, Thbs1, Cpne5, Ttc41, Gss, Igsf3, Prpsap1, Dab2ip, Suv39h1, Gm14322, Tmeff1, Entr1, Psma7, Tcf15, Cystm1, Elavl2, Ano9, Mbd6, Vstm2b, Ikbkg, Ccser1, Stat3, Ccdc17,
Pten, Atp5mc3, Txnl1, Maff, Mpi, Epc1, Med7, Itga9, Cnot6, Mamld1, Lxn, Dnpep, Opa3, Ppic, 1600014C23Rik, Alcam, Foxn3, Bri3, Zdhhc5, Ell2, Tlcd2, Fgd6, Tfg, Cmas, Wnk2,
Rps6ka5, Bloc1s4, Mrfap1, Cog8, Ppm1e, Mapkapk5, Nfxl1, Mpv17, Nbr1, Smc5, Smarca5, Zswim5, Gm20532, Tanc2, Mrpl12, Rrn3, Tns1, Mmut, Cep120, Coro6, Septin2, Zfp35, Schip1, Bend7, Lrrc14,
Espn, Mblac1, Fhl3, Nup54, Plekha1, Bcas2, Golga4, Appl2, Rap1gds1, Shroom3, Med10, Dlx1, Evi5, Vamp2, Kbtbd12, Prcp, Raver1, Ppwd1, Zfp672, Crygn, Gabpb1, Rsl1, Ldah, Hes1, Timm21,
Strip2, Lmbr1l, Rnf19a, Max, Rnpep, Polr2b, Trappc8, Eprs1, Arhgap11a, Arf2, Fzd5, Piga, Polr2a, Hsf4, Dync1i2, Micall1, Rpl24, Arel1, Utp4, Itpk1, Tcea1, Pdlim4, Stard5, Etv6, Pigf,
Zfp36l2, Psme2, Gtpbp1, Mrpl42, Ptov1, Rad51, Madd, Rnf166, Ube2q1, Otub1, Gtf3c2, Gulo, Cnot3, Me1, Prcc, Nrxn1, Tesc, H2ac1, A530084C06Rik, Zdhhc20, Lmbrd1, Lsm10, Crim1, Ppib, Man2c1,
Glrx2, Rnd1, Egf, Pou4f2, Ormdl3, Ywhaq, Tecpr2, Lrfn5, Hdlbp, Trem3, Tfdp2, Ift56, Nusap1, Zfp362, Arf6, Cfap57, Lrr1, Crtac1, Por, Gphr, Slc4a11, Mdh2, Rpf1, Etv1, A230052G05Rik,
Gtf2h5, Ppl, Mical1, Cox7a2l, Nucks1, Ints12, Ybx3, Ccdc63, Cds2, Atox1, B3galt4, Fgd1, Slc25a34, Ric8b, Alyref, Golga2, Ripk3, Mynn, Poldip3, Usp54, Rcc2, Wsb2, Ier3, Nopchap1, Stk10,
Taf9, Ssna1, Gnb1, Nat10, H2-T10, Tbck, Lsm6, A930002H24Rik, Cnpy3, Zfp707, Nubp2, Hsd3b7, Dpy19l4, Smim13, Clasp1, Kcnq2, Spin1, Zfp747l1, Ccnb1ip1, Gls, Slc23a2, Prdx4, Washc2, Deaf1, Spag7,
Gxylt1, Cct2, Bcl2l11, Gcc2, Mast2, Zc3h7a, Insl6, Pdf, Pbx3, Glrx3, Sfmbt1, Cdin1, Stard3, Paqr3, Snap23, Rgs6, Rcc1l, Api5, Hcn2, Zyg11a, Cox16, Tjap1, Neurog1, Cfap100, Uvrag,
Zfp709, Nabp2, Pdp2, Abhd10, Snhg16, Ska3, Psmd9, Carmil3, Aars2, Mtcl1, Htr7, Sfxn2, Cnpy4, Mettl15, Prag1, Ago3, Ncor2, Trip12, Csrnp1, B3galt6, Zfand4, Map4k1, Lancl2, Dbndd1, Zfp708,
Sumf1, Nsrp1, Zbp1, Fgfr3, Wdr86, Irgq, Scrn2, Sf3a3, Tgif2, Wdr45, Arhgef10l, Zfand5, Aip, Mt1, Unkl, Lyzl4, Flad1, Tpd52l2, Trim23, B3galt1, 4930558K02Rik, Pmm2, Dcun1d1, Cadm2, Cnnm2,
Orai1, Rnd3, Clptm1l, Mnt, Wnt2b, Fbxo48, Ipo9, Gata2, Dnajc21, Eepd1, C2, Slc7a11, H2ac18, Epb41l1, Stx5a, Tspyl1, Cyp20a1, Daglb, Esco2, Bambi, Zfp180, Wwp2, Fgfr1op2, Ndufb11b, Mef2b,
Plekhf1, Dchs1, Pgap6, Mrgbp, Dcp2, Lonp2, Gins2, Nadsyn1, Syce1, Gpr63, Sdf2l1, Skic8, Usp48, Naa25, Lipe, Phf20l1, Scarf2, Gmnn, Itpkc, Ing3, Nup155, Naa10, Ly6c2, Bckdk, Gm17387,
Phrf1, Zfp473, Abcf2, Vim, Klhl32, Gm10941, Inka2, Nbas, H2ac10, Washc4, Ints14, Slc49a4, Tmem200b, Rps10, Wdr35, Mn1, Tbc1d9, Mpz, Syt14, Tsfm, Cdkn1b, Pdap1, Thra, Trim39, Irx1,
Rps26, H2bc14, Meis2, Zfp69, Cops6, Oat, Zyx, Arpc5l, Myo9a, Plin2, Fam168a, Cul5, Slc17a3, Spmip7, Gorasp2, Sigmar1, Gtf2h3, Pabpc4, Hnrnpul2, Ino80, Rab11a, Usp40, Zc3h11a, Zfp777, Clec2d,
Diaph1, Mal2, Gm11032, Fbxl21, Arhgap28, Gsto2, Dpysl5, Nphp4, H1f0, Slc17a5, Fbxl20, Kctd4, Palm, Kif5b, Kansl1, Cd164, Ksr1, Ndufb8, Adcy1, Cdca5, Acer2, Kcnj11, Tecr, Tbcb, Zup1,
Cnot11, Cav1, Zfp653, Dffb, Lrrc2, Tom1, Prdx2, Ncoa4, Pcdhgc4, Nova2, Akirin2, Rnf185, Sacm1l, Mras, Dyrk2, Csnk1e, Dnajc27, Zhx1, Dnase2a, Ubxn2b, Tmem245, Dynll1, Elp2, Rsu1, Lbh,
Dennd4b, Tspan14, Atf7, Crot, Inpp5k, Fadd, Rtf2, Tut7, Dennd2c, Rab3ip, Dhx16, S100a4, Mtfmt, Lrrc8a, Nherf1, Kcnq3, Cenpb, Dcaf5, Atrx, Gab1, Pin4, Zfp324, Ppp2r1a, Sin3b, Arl16,
Insig2, Slc38a9, Cd1d1, Dppa5a, Lrrc25, Gtf2h4, Rabgef1, Jmjd8, Cd44, Tnfaip3, Phf3, Dusp3, 1500011B03Rik, Egr2, Gm42878, Chga, Clip1, Rnaseh1, Papolg, Mtcp1, Fstl3, Zfp207, Smim26, Gpbp1l1, Relb,
Gdf9, Aldh9a1, Zswim3, Ptpn13, Gtf3c3, Sgtb, Iqch, Copb2, Rasgrp1, Wdr89, Adhfe1, Supt4a, Pet117, Gba2, Msl2, Dusp12, Katnbl1, Ppp4r3a, Rb1, Pabpn1, D630036H23Rik, Trappc6a, Vax2, Cpap, Mrm3,
Tmem214, Rab2b, Psmc2, Mecr, Ptrhd1, Nsd1, Cdc42ep4, Scly, Tnpo1, Tob1, Pik3ca, Nudt4, Kdf1, Tdp1, Nabp1, Ppp2r3a, Lilrb4a, Snrnp70, Ccnt1, Fgf13, Htra2, Adam15, Ugt8a, Utp20, Mid2,
Airim, Pdcd2, Tmem63a, Synpo, Mapk8ip3, Alyref2, Phgdh, Crcp, Lrrc61, Gpat4, Rnf139, Zcrb1, Calr, Sco1, Cenpw, Dppa4, Pycr2, Vmn1r42, Clec12a, Nelfa, Tacc1, Rabgap1, Cdv3, Tmem64, Nuak2,
Fbxo25, Mipep, Htra3, Tert, Ebf3, Il7, Hrob, Tox, Sugp2, Strbp, Tprg1l, Prr14, Or8i2, Zkscan14, Tasp1, Golt1b, Kcnip3, Mea1, Ptprz1, Anp32a, Cog7, Arpc4, Wnt3a, Phf21b, Osbpl10,
Pdik1l, Ccar2, Atxn7l1, Prkd3, Bcas1, Hirip3, Adgrg2, Pigx, Psmd8, Akr7a5, Akna, Nr4a3, Wdr41, Ak4, Socs7, Trmt13, Ankle1, Pin1, Tmem131l, Hcst, Gspt2, Ctsl, Srcap, Rnf8, Spata1,
Selenoo, Igsf8, Iba57, Ccdc89, Zfp85, Rhbdd2, Eif3c, Srebf1, Ptprf, Stk38l, Fam185a, Grk2, Rfx2, Zc3h12a, Cybc1, Mtus2, Safb2, Fance, Lrp10, Skap1, Gk5, Slfn2, Ptges3l, Ubn1, Tmub1,
Vwc2, Nup35, Zfp946, Zfp827, Cntd1, Hnrnpa2b1, Txlna, Ezr, Kiz, Jak1, Mettl16, Usp30, Dennd4c, Sertad4, Isy1, Mrpl21, Minpp1, Zranb2, Mrpl15, Slc16a3, Wdr6, Rab30, Ddx21, Apol8, Itgb3bp,
Sirt7, Cdk16, Pcmtd2, Nudt3, Cbx4, Josd1, Rap2c, Map7, Polr2g, Enkur, Lonp1, Cfap20, Hoxa4, Pmp22, Catspere2, Pnkp, Mmachc, Cab39l, Efl1, Ube2q2, Arhgap26, Agpat5, Mettl4, Stx17, Peg10,
Prrx2, Pik3cb, Chmp4b, Tmed9, Zdhhc14, Crb2, Ube2d1, Kank4, Ccdc124, Hemk2, Lcmt1, Atad2b, Polr1h, Zfp229, Pex10, Rbm42, Ncapd2, Cchcr1, Ccdc107, Ano4, N4bp1, Gm49342, Tpra1, Ercc8, Hlf,
Cd2ap, Selenom, Spef1, Agtrap, Naca, Cfap298, Chd1l, Ireb2, Zfp712, Vdac1, Pcsk2, Klf5, Mblac2, Wnk1, Rnf213, Tmx2, Coq3, Aup1, Acsl6, Mpp7, Lpar2, Prpf31, Barx2, Cwc22, Gk,
Tbc1d20, D630045J12Rik, Sprr1b, Gm10778, Zfp143, Gria3, Sympk, Cib2, Nisch, Jak2, Dipk1a, Dnm2, Amd1, Smim10l1, Fndc5, Sqstm1, Anln, Psmc3, Rbm5, Cep44, Pik3c3, Dedd, C1ql1, Sapcd2, Tomm40
